PD226382
Homo sapiens, Probes & Drugs

Targets (10):
- NPSR1 (neuropeptide S receptor 1): biochemical pActivity 4.6
- KDM4E (lysine demethylase 4E): biochemical pActivity 4.95
- SENP6 (SUMO specific peptidase 6): biochemical pActivity 6.07
- SENP8 (SUMO peptidase family member, NEDD8 specific): biochemical pActivity 5.74
- HTT (huntingtin): biochemical pActivity 5.45
- SENP7 (SUMO specific peptidase 7): biochemical pActivity 6.12
- RORC (RAR related orphan receptor C): biochemical pActivity 5.88
- MAPT (microtubule associated protein tau): biochemical pActivity 4.9
- CASP3 (caspase 3): biochemical pActivity 6.03
- NPC1 (NPC intracellular cholesterol transporter 1): biochemical pActivity 6.25
